Set: PMC9389243-mmc2.xlsx-down U4 Vs I4-Unnamed 1
Species: Homo sapiens
Database: Enrichr library Rummagene signatures
Study: PMC9389243
Set type: gene sets mined from supplementary tables of open-access papers
Resource: https://rummagene.com/

Labelled down (77):
COL4A2 PMEPA1 TCIM ANGPTL4 FAM217B BHLHE40 VEGFA TNFAIP3 KDM3A CCL2 STC1 EDN2 BIRC3 HK2 CEBPD NOG DDIT4 ACOT1 LBH NFKBIA UBD F2RL1 PDK4 RAI14 CXCL1
POLR2M DEPP1 BACH1 RPL7L1 ARRDC3 CYP1A1 ITGAV APOLD1 GOLIM4 PKP1 MEDAG MBNL1 RELB SLC2A14 ATP13A3 TIPARP BMF CYP1B1 EDN1 SMAD7 ERRFI1 NFKB2 HRH1 TMEM97 NFATC2
NFIL3 ADM ICAM1 SLC25A24 PPP1R3B ANKRD37 AKAP12 BET1 INHBA CXCL2 IL24 SERPINB2 TOLLIP L3MBTL3 CA2 GPR137C MYADM RAB38 ESM1 TMEM164 STC2 GREM1 SLC2A3 CXCL3 LIPG
HES1 ACOT2
